VILDAGLIPTIN
Homo sapiens, DGIdb

Targets (6):
- DPP8 (dipeptidyl peptidase 8): inhibitor; GuideToPharmacology
- KCNQ1 (potassium voltage-gated channel subfamily Q member 1): PharmGKB
- TRPV4 (transient receptor potential cation channel subfamily V member 4): activator; GuideToPharmacology
- DPP4 (dipeptidyl peptidase 4): inhibitor; ChEMBL, GuideToPharmacology, TdgClinicalTrial
- DPP9 (dipeptidyl peptidase 9): inhibitor; GuideToPharmacology
- GLP1R (glucagon like peptide 1 receptor): PharmGKB
